# serine-type peptidase activity

Organism: Sus scrofa
Source: Gene Ontology annotations
Aspect: molecular function
Evidence codes: IBA biological aspect of ancestor; IEA electronic annotation; IMP mutant phenotype

Catalysis of the hydrolysis of peptide bonds in a polypeptide chain by a catalytic mechanism that involves a catalytic triad consisting of a serine nucleophile that is activated by a proton relay involving an acidic residue (e.g. aspartate or glutamate) and a basic residue (usually histidine).

Genes annotated directly (1):
- ACR (acrosin): enables, IMP PMID:12782300

Genes annotated directly: enables, IEA (36):
- APEH (acylaminoacyl-peptide hydrolase)
- CTRL (chymotrypsin like)
- DPP10 (dipeptidyl peptidase like 10)
- DPP4 (dipeptidyl peptidase 4)
- DPP6 (dipeptidyl peptidase like 6)
- DPP8 (dipeptidyl peptidase 8)
- DPP9 (dipeptidyl peptidase 9)
- ELANE (elastase, neutrophil expressed)
- ENDOU (endonuclease, poly(U) specific)
- FAP (fibroblast activation protein alpha)
- FURIN (furin, paired basic amino acid cleaving enzyme)
- GZMA (granzyme A)
- GZMM (granzyme M)
- HTRA1 (HtrA serine peptidase 1)
- HTRA2 (HtrA serine peptidase 2)
- HTRA3 (HtrA serine peptidase 3)
- IMMP1L (inner mitochondrial membrane peptidase subunit 1)
- IMMP2L (inner mitochondrial membrane peptidase subunit 2)
- KLK12 (kallikrein related peptidase 12)
- LOC396700 (tryptase)
- MBTPS1 (membrane bound transcription factor peptidase, site 1)
- PCSK1 (proprotein convertase subtilisin/kexin type 1)
- PCSK2 (proprotein convertase subtilisin/kexin type 2)
- PCSK4 (proprotein convertase subtilisin/kexin type 4)
- PCSK5 (proprotein convertase subtilisin/kexin type 5)
- PCSK6 (proprotein convertase subtilisin/kexin type 6)
- PCSK7 (proprotein convertase subtilisin/kexin type 7)
- PCSK9 (proprotein convertase subtilisin/kexin type 9)
- PREP (prolyl endopeptidase)
- PREPL (prolyl endopeptidase like)
- PRSS12 (serine protease 12)
- PRSS33 (serine protease 33)
- PRTN3 (proteinase 3)
- RBP3 (retinol binding protein 3)
- TPP1 (tripeptidyl peptidase 1)
- TPP2 (tripeptidyl peptidase 2)

Genes annotated directly: enables, IBA (33):
- F1RJP7
- TMPRSS2 (transmembrane serine protease 2)
- LOC100515578
- PRSS51 (serine protease 51)
- A0A8W4FFP4
- KLKB1 (kallikrein B1)
- TMPRSS15 (transmembrane serine protease 15)
- PRSS27 (serine protease 27)
- TMPRSS12 (transmembrane serine protease 12)
- MCT7 (tryptase)
- F11 (coagulation factor XI)
- A0A5G2QY36
- PRSS48 (serine protease 48)
- F1SNW5
- TMPRSS6 (transmembrane serine protease 6)
- A0A4X1TFD6
- PRSS36 (serine protease 36)
- PRSS8 (serine protease 8)
- A0A287AJ12
- TMPRSS11F (transmembrane serine protease 11F)
- HPN (hepsin)
- FAM111A (FAM111 trypsin like peptidase A)
- TMPRSS9 (transmembrane serine protease 9)
- PRSS22 (serine protease 22)
- LOC110259104 (putative serine protease 47)
- PRSS50 (serine protease 50)
- TMPRSS5 (transmembrane serine protease 5)
- TMPRSS13 (transmembrane serine protease 13)
- TMPRSS11A (transmembrane serine protease 11A)
- F1RUS4
- LOC100515176
- CFI (complement factor I)
- TMPRSS11D (transmembrane serine protease 11D)

Genes annotated directly: enables, IBA; IEA (6):
FAM111B ST14 TMPRSS11B TMPRSS11E TMPRSS4 TMPRSS7

Further genes annotated to more specific terms (102):
A0A287AEX0 A0A8D0IXJ1 A0A8W4FG22 ACE AZU1 C1R C1RL C1S C2 CELA1 CELA2 CFB CFD CLPP CORIN CPVL CTRB2 CTRC CTSA CTSC CTSH DPP7 F10 F12 F1SGR9
F1SGS2 F1SRS1 F2 F3 F7 F9 GZMB GZMH GZMK HABP2 HGFAC HP HTRA4 I3L7Z2 I3LDA9 I3LP35 KLK1 KLK10 KLK11 KLK13 KLK14 KLK15 KLK4 KLK5 KLK6
KLK7 KLK8 KLK9 LOC100154047 LOC100302368 LOC100521743 LOC100621820 LOC100739735 LOC110256121 LOC110261434 LONP1 LONP2 LTF MASP1 MASP2 MMP8 OVCH1 OVCH2 P00752 P00761 PAMR1 PARL PLAT PLAU PLG
PRCP PROC PRRG1 PRRG4 PRSS16 PRSS2 PRSS21 PRSS23 PRSS35 PRSS53 PRSS54 PRSS55 PRSS56 PRSS57 PRSS58 RHBDD1 RHBDD2 RHBDD3 RHBDL1 RHBDL2 RHBDL3 SCPEP1 SEC11A SEC11C TBL3
TMPRSS3 TYSND1

Identifier: GO:0008236
Parent terms: is a peptidase activity; is a serine hydrolase activity
Child terms with annotated genes: serine-type endopeptidase activity (163); serine-type exopeptidase activity (11)
